GO term: RNA polymerase III complex
Species: Aspergillus nidulans FGSC A4
Database: Gene Ontology annotations
Description: RNA polymerase III, one of three nuclear DNA-directed RNA polymerases found in all eukaryotes, is a multisubunit complex; typically it produces 5S rRNA, tRNAs and some of the small nuclear RNAs. Two large subunits comprise the most conserved portion including the catalytic site and share similarity with other eukaryotic and bacterial multisubunit RNA polymerases. The remainder of the complex is composed of smaller subunits (generally ten or more), some of which are also found in RNA polymerase I and others of which are also found in RNA polymerases I and II. Although the core is competent to mediate ribonucleic acid synthesis, it requires additional factors to select the appropriate template.
Identifier: GO:0005666
Synonyms: DNA-directed RNA polymerase III complex
Parent terms: is a DNA-directed RNA polymerase complex; is a nuclear protein-containing complex
Aspect: cellular component
Evidence codes: IBA biological aspect of ancestor; IEA electronic annotation

Genes annotated directly: part of, IBA (4):
ANIA_00321, ANIA_02747, ANIA_07608, ANIA_11406

Genes annotated directly: part of, IBA; IEA (13):
rpc82, ANIA_00752, ANIA_06558, ANIA_02135, ANIA_04219, ANIA_11183, ANIA_03166, ANIA_00192, ANIA_02235, ANIA_02415, ANIA_09125, ANIA_01447, ANIA_10316
